Organism: Homo sapiens
Source: GenCC gene-disease validity submissions

Genes (1):
- CFAP410 (cilia and flagella associated protein 410): supportive (autosomal recessive, Orphanet) PMID:27548899

Disease: retinal dystrophy with or without macular staphyloma
Identifier: MONDO:0060507
